# E2F6 (part 1 of 4)

Organism: Homo sapiens
Source: Harmonizome dataset ENCODE Transcription Factor Targets
Set type: transcription factor
Association: target gene-transcription factor associations by binding of transcription factor near transcription start site of gene
Measurement: transcription factor DNA-binding by ChIP-seq

E2F transcription factor 6. This gene encodes a member of a family of transcription factors that play a crucial role in the control of the cell cycle. The protein encoded by this gene lacks the transactivation and tumor suppressor protein association domains found in other family members, and contains a modular suppression domain that functions in the inhibition of transcription. It interacts in a complex with chromatin modifying factors. There are pseudogenes for this gene on chromosomes 22 and X. Alternative splicing results in multiple transcript variants. [provided by RefSeq, May 2013] (NCBI Entrez Gene Database, 1876)

Genes (10911):
FAM3A, FAM89B, H4C3, JAG1, GTPBP1, SPEN-AS1, HSF2, PKD1, MIR589, DIABLO, SLC60A1, FAM149A, AQP8, NLGN4X, MTHFS, EEFSEC, FAM111B, ANO8, ARHGAP1, MRE11, CCDC28A, GDF1, FAM201A, RET, EGR4,
RAB10, COL1A1, LOC100130992, ING3, LOC100268168, MIER3, LINC00574, EN2, LIN7B, H3C10, CCNG2, FOXK2, CABLES1, AMN, TEX56P, DNAJC6, BTF3, MYC, DIS3L, NDUFS6, PIKFYVE, GRK6, KCTD5, ANKHD1, MAGI2,
MIR548G, HOXB4, MYD88, FAM133B, RARRES2, SF3B6, ARL15, IL12RB2, NDFIP2, RAB11FIP3, PDZD8, RHBDF1, HTATIP2, MRPL36, MRPL43, LETMD1, PRDX4, PLAU, HES7, RPL14, APLN, ARFGAP3, CUEDC2, CRBN, RAB1B,
LONRF2, GPR153, HMGB3, RPL28, PPP3CC, DVL3, CHD4, KCNG1, CCDC71, RRS1, FABP5P3, BAK1, RBM43, NFE2L2, MAPKAPK5-AS1, GDI2, NDUFB9, CCT8, RPL35, ARMC3, KIF27, SLC66A1, MTMR1, P4HA2, ABLIM2,
GAGE12F, BTF3L4, CPEB2, RASA1, NASP, FBXO15, PALD1, DENND4A, CNOT6L, RGS7BP, MTRFR, PPAN-P2RY11, ANKRA2, FERMT3, MTMR10, MIR3944, NDST2, ADGRG6, HCFC2, EMSY, PLPP1, GPR162, PRKCQ, C21orf91, MDH1B,
CTSF, ITGB8, CD320, LRRK2, PEX11G, AARD, NUP43, PTBP3, AIMP1, SFRP4, RSU1, NDC1, GDF9, DCTD, LINC00273, YJU2B, CRYL1, EPHB2, NFKBIZ, KCNH4, CD164, MAF1, CEP131, CRYBG2, ERAL1,
H2AC7, FCHSD1, CLDN12, PDP1, HENMT1, HYMAI, HELLS, HNRNPA1L2, RAB26, DGCR6L, CDADC1, MIPEP, DCUN1D5, SEC14L4, ABCG4, DLGAP5, ENOPH1, FAN1, NT5DC2, FRAS1, FLJ44511, WHRN, CLXN, NUP188, FBXL12,
HOXA4, MAP6D1, FAT1, PLPP6, CKAP2L, CHRAC1, ADCYAP1, OFD1, PHB2, KRI1, NEK1, COQ3, FRAT2, COCH, GGH, CPLANE1, NOL3, MAP1S, ANKRD34A, BOP1, HNRNPAB, TASOR, CHD3, CDC42SE1, PHOSPHO2-KLHL23,
RDH16, CASP8AP2, GALNT16, PIGQ, PRSS38, COBLL1, PTK6, NCOR2, EP400P1, ARHGEF26, ALG11, MRPL17, SDC2, CXCL1, MND1, HSPA7, CORO1A, AUTS2, MAPKAPK5, PHOX2A, FBXO32, DCAF4L2, PSMA6, BCAP31, GABRE,
CCAR1, HS6ST3, CALR, ELMO1, RBM44, MTHFD2, PARP11, PLEKHO2, NAXE, NUP35, C2CD3, ARHGAP22, NSMCE2, INPP5B, CD44, GCLM, KHNYN, IKBKB, GUF1, KLHL18, LOC100289495, C17orf75, FCGR2A, BCAP29, EFCAB12,
MLX, NUP93, RETREG1, REEP4, SFXN3, LIAS, AOPEP, IWS1, RPS6KA3, ABHD10, MOB4, VSIR, LOC100294362, PDPR, COLEC11, GP1BB, GSTP1, CCBE1, PIGX, MRPL18, CMPK2, KCTD14, C1orf52, DEPDC1B, GNRHR2,
SGSM1, L3HYPDH, BHLHE22, NOP16, RPTOR, CLPB, MTERF2, AP1S3, PDE9A, PLOD1, PRDM15, DOCK7, RREB1, C8orf76, ASCL4, BOD1L1, LLGL2, LOC554206, PSMC5, NETO2, NTRK2, IZUMO4, MARS2, PRICKLE1, CRYBB1,
TENT2, CIBAR1-DT, GART, DBIL5P, GFER, PIK3AP1, ELMO3, PLA2G15, FAM185A, LAMA5, C11orf91, ALDH18A1, ATG2A, MON1A, CRIPT, TMEM132E-DT, MEA1, C20orf144, INTS10, SKA1, RPL27, ENC1, GABARAP, HLF, DYNC1I2,
ALKBH5, AMDHD1, PCDH9, PHF2, HOXB9, CYP4F22, MLNR, FAM227B, FAM162B, SGK3, CCDC92, ABRAXAS2, QRICH1, ATP5MF, FKBP7, ASAH2B, MBD3, PCMTD2, KPNA1, PDIA3, MIR4739, POGZ, PRIM1, LCMT1, G3BP2,
CDX4, POLR2J2, CA13, GLIPR2, MAT1A, KIAA1328, CCER1, RBBP7, MYSM1, ADSS2, RABGAP1, H2BC8, GRM6, GPR139, NARS1, GSTO1, CCDC185, BCL2L12, IDI1, CNN2, GUSBP2, ATXN10, FRG1BP, H2AC13, BYSL,
ENPP1, RNF214, MMADHC, BICC1, NOTO, OST4, HACL2, NATD1, BCAS2, FOXN2, CCDC22, HACD3, REEP3, SERPINI1, ATF7IP2, FGF12, OMA1, POLE4, HSF1, CDK11B, CEP63, RIMS2, DCLRE1C, GIPC1, MIR3615,
PLEKHA8P1, ATXN7L2, IGDCC4, KIF1B, LNX1, CBR3, GSTM2, RBM4, EIF3B, GNPTAB, COASY, CDCA5, PABIR1, GP5, LPIN2, CNEP1R1, SIX4, MAU2, AP1AR, GPC3, FMC1, MSMO1, LOC440434, DLAT, APCDD1L,
RARS2, ATL1, LFNG, RHBDD3, RSPH1, ATG2B, EPHA3, RPL36A, FBXW11, BARX2, LLGL1, PHLDB3, EXOC3L4, GPD2, LAMB1, FBXO38, MRPL21, HSD17B14, MIR639, RFX3, MED19, CXCR4, LRRC3B, DUS4L, RPLP0,
CSNK2A1, EIF4A3, BCAT1, NUP88, ADGRA2, PKP1, EML1, ANKAR, EPCAM, GALNT12, GTSE1, ITPA, GJA3, FLJ36000, COPRS, AZIN2, RAD51L3-RFFL, RIOK2, POMK, LOC283856, MAPKAPK3, SCP2, MYO1B, KRT18P55, NEK8,
PRDX6, ARID3C, ALG3, NFATC4, PPP1R21, COL4A3, CDIN1, PLXND1, PCDHGA1, RAB33A, CCAR2, PJVK, RASSF5, FGFR3, H4C11, FAM124A, PLXNB2, KCNMA1, LOC401463, MNS1, MAGEA12, RAB17, CPOX, PTPRS, DPAGT1,
MIR1469, COBL, SH2D4A, CPSF3, CHEK1, RFX4, ALAD, ADGRF4, HOXC10, ATP6V1F, LSMEM1, INCENP, MROH7-TTC4, ISM1, MIR3621, CMTM6, C2CD4B, RNASEH2B, EPOR, CASC15, DRG2, NDUFB1, PIAS3, C1orf35, PPP2CB,
MAPK13, SNU13, GINS2, RAN, RBM24, RABIF, GIT2, GAD1, MIR1228, HTR3A, ID3, RNF4, ARMC7, LOC100129518, PRR14, ITPRIPL1, CH25H, DDIAS, FAM47E-STBD1, DACT3, ERI2, EEF1G, ANXA2R, BORCS8-MEF2B, CLIC3,
RPAP3, MARS1, LGALS8-AS1, ADAMTS6, DRAXIN, PKP3, FN3K, RAD51, WASHC5, FOXJ1, CUX1, EMC7, MPRIP, RTN4R, BRSK2, PCDHGB1, RIC8A, NDOR1, PPP6R1, TENT5D, CIITA, GLB1, PIN4, CCR10, PLK4,
RGS19, ATP7B, KBTBD3, CLIP1, GPRIN2, CLCN4, ATPSCKMT, LRRC2, DOK6, IDH3A, MSLN, RPP14, SAMHD1, MARK3, SERTAD3, RPL10, RCBTB2, ETF1, CUTC, NDUFS8, KPNA3, ADCK2, SGPP1, CDK1, PSD3,
GOPC, GPAM, ILKAP, NDUFV3, FZD9, MRPL38, CCDC136, MAN1A2, NUDT13, DHRS7, GDPGP1, RCC2, PRICKLE4, SDHAP2, DHRS4L1, HSPE1, GOLGA8B, MRPL30, MIR2276, COL4A5, DHRS1, FMN2, LOC202181, MCOLN1, CFLAR,
LINC01558, CCDC90B, MTUS1, LCLAT1, CARMIL1, VIRMA, DNPEP, PSRC1, COPE, DDX19A, NDC80, FOXE1, IL36R, NDUFB3, GPAT3, HS3ST4, PI4K2A, MORF4L1, DOCK10, ADHFE1, ILK, IGSF11, MAP1LC3C, MRPL33, RNF175,
HROB, NMU, RUVBL2, CACNA1D, PEX39, MIR658, BATF3, C12orf76, COA1, GOLGA2, RPL34, LOC439994, PLCB1, MIR4441, CNGA3, DDX41, CLK2, PCDHGC3, EPAS1, IRF2BP2, MTMR9LP, RPL22, PPIL3, BEX4, FHIP2B,
IP6K2, PSMD12, ARHGAP27, ATF6B, MT1X, CFAP68, L3MBTL2, ENO3, PVR, HELZ2, MAP7, CPTP, DNAI7, DAAM2, CCKBR, DMRT2, RSPO2, R3HCC1L, LOC100507557, CCDC163, ARL2-SNX15, LIPT2, CAT, ICA1L, CCDC107,
SCFD2, ALKBH6, IGFBP1, PPARGC1B, FZR1, SAMD3, EIF3J, ADAMTS3, CENPS-CORT, PTRH2, LOC63930, NUB1, CEP162, GCOM1, METTL21A, RAB29, GAGE2E, PLP2, H2AZ2, SEPTIN7P9, NEK2, METTL14, PDRG1, BBOF1, MIR3613,
RPL3, NUP210, ANKRD28, APOC4, CASP2, ELP1, HPS6, ALDH3B1, MST1P2, ABHD17B, SCARNA17, INHBE, KHDC4, OAF, ODF2L, MIR4638, PREB, FGFR4, BRCA2, NSUN5, CCDC137, CKAP2, PAK1IP1, CCDC25, ALKBH2,
PFN2, AKR1B1, PPP2R3B, MRRF, KIF21A, PPARD, RASIP1, ATG101, EXOC3, GOLGA1, RASSF1, IL17RC, ANO6, EIF4E, MTERF3, MYO5C, RND1, C20orf203, FBXO28, KLHL1, PMS1, NUDT16L2P, FLRT2, RAD21-AS1, HOXC9,
NRIP3, PAFAH1B2, MRC2, FOXK1, MACIR, RALYL, RAP2B, QSOX1, LOC339975, HIBADH, MIR4488, JMY, FAM138C, KCNA4, GSPT1, ABT1, ANKRD50, DDIT3, SAMD12-AS1, IL20RB, CDH15, F2R, HOXA11, PCDH7, JPH4,
FAM53A, C1orf74, NICN1, NSMCE1, BTBD6, AIP, ASIC4, MRPL27, FAM174C, RPS6KA2, GBE1, ADAM19, ANP32A, SAAL1, PLXDC1, FCHO1, GLP1R, MIR3180-4, NDUFS1, GPR83, FANK1, LOC100129534, MPZL1, HMGXB3, LIMD2,
MAPT, NCR3LG1, PNMA3, ACOT8, ANXA3, GADD45GIP1, RNF157, BHLHE40, FOXL2, DPYSL4, PTCH1, OTUD4, RAMAC, LIG3, FRMD5, PLD2, ROBO2, ECE2, PRR19, NKAIN3, DYRK3, CGB8, DAAM1, P4HA1, LTO1,
CDK5RAP1, PXDN, CD63, PROCA1, HNRNPLL, NPY4R, PICALM, FBXO47, MIR152, MKLN1, ESAM, EXOC3-AS1, KCNJ2, HIVEP3, NIPSNAP2, NDUFA10, ACO2, ARMCX2, CCNC, ELAVL1, LOC100128398, PITX1, CLTC, MIR4666A, PCYT1A,
LOC100288846, FEZF2, FAM13B, LRRC32, ADAM30, KCNH8, LOC339529, EEF1A2, MRPS6, CS, KIF22, ACP2, RCAN3AS, RBBP8, CD47, ICMT, CLDND2, EPDR1, OGFOD2, NPPB, DIAPH1, HHIP, MKNK2, PHKA2, PAM16,
HOXA7, NEU3, MRPL57, OSBPL3, MAP3K10, RTKN2, R3HDM4, RHBDF2, JPX, DOLK, EMX2, APOC1, FANCG, RPL7A, EXO1, DUSP16, ATG3, CLN6, PSD4, GRM3, HERC6, FASTKD1, RPL36AL, GSTZ1, PHF21A,
NF1, MIR4442, DNAAF19, PPP1R15B, DDX18, H4C16, ARID4A, POLD4, CEBPD, JMJD6, SIRT1, LPAR1, OSBP2, NT5C, PCOLCE2, BAZ2A, KDM1B, NIN, DGCR8, CREBRF, SIX1, IPO8, POLR1D, PGAP2, NECAB3,
RSBN1, RNF20, MAP2K3, CGAS, MAP10, MIR9-1, ERC1, POPDC1, IZUMO1, C10orf71, DDX23, ADSS1, HEXA, RBM4B, G6PC3, GALR3, RPP25, CFAP100, ERF, PDIA5, CDC14A, TWNK, CERS6, CDC25C, EPHX3,
CHCHD6, CNOT11, RUSC1-AS1, NBL1, DERL3, ADCK1, CYTH2, ADAM11, EFNB3, ETHE1, HSD11B1L, CBLB, KANSL3, PLEKHA6, DOK1, QPCTL, LINC02897, C6orf118, RAPGEF5, RHOQ, HOXD10, RASGRF1, CXCL10, MRPL19, ACVR1B,
NEDD1, NHS, AP1S1, LSM5, CCDC9, EXD1, CDV3, CCM2, PSMD14, LOC100287944, GLI1, B4GALNT1, ILF3, PTCD2, PLCD3, MTCH1, ADAM12, NUP205, DNAJC18, HMCN1, B4GALT6, PSMA8, GON7, CDC7, SIRPA,
FXR1, RAB4B, EDC4, TSLIG3A, CTSC, ARHGAP33, MAPK8IP2, RCSD1, PUS1, FKBP1A-SDCBP2, PPP6R2, CCDC50, EPC1, DNAJA4, MTHFD2L, ACTG1, CMBL, LITAF, AMOTL1, PPP2R5E, GTF2H3, FANCB, NOL7, CCDC77, CXCL12,
LOC100132356, WASHC2A, LOC100288911, ACTA2, LOC644656, NUDT7, ISG20L2, MMS19, HEXIM1, CALHM6, ASPG, ANAPC7, FBXO31, PRPF6, POTEKP, SELENOI, NONO, SESN1, MSX1, MAPK11, ATXN3, CLK4, RNF168, CIRBP, SF3A3,
MAP7D2, PTPN12, SACM1L, PSMB10, MTFMT, GALNTL6, LOC283683, MAPK3, MCMDC2, MTCP1, DNAAF6, SKA2, NR0B2, RIPOR1, LRP4, METTL6, NIP7, ICAM5, FGD2, RAD23B, FAM217A, HSPA8, PTPN1, MRPL39, AMER3,
SCYL1, BHLHE23, DHX15, MED16, DLEC1, SCLT1, PARVA, LOC441666, PEX14, GPR155, PPP2R5A, MYO19, MARF1, LUZP4, RAB11FIP2, GJC2, FGF23, RPLP1, ACIN1, MIR153-1, FAHD2B, POLI, NCOA5, MRPL22, METTL18,
C12orf75, MRPL48, MATCAP1, NOTCH2NLA, B3GLCT, NME7, CHRD, RAB42, MIR210, CAPNS1, AGAP11, PRDM4, NAALADL1, AKAIN1, FAM171A1, MIR3649, RWDD1, OPA1, NAPG, LOC284798, MIRLET7B, NAF1, PRORP, PUS3, PBX4,
EXD2, PIK3R4, CCL5, PRKCA, MDM4, HDGFL3, RRN3P3, RTN4RL2, PIK3R2, ALDOC, PRKACB, LNP1, PTBP1, ROCK2, SELENOW, KLHDC10, NRBF2, MLH3, SH3BP1, PLIN2, SEC24D, DCAF17, MANBA, POM121L12, FAM43A,
MYBL2, RNU11, KISS1R, INPP5A, LVRN, PTPN14, GPHN, GMEB2, CTDSPL2, PASK, GPR6, MORC3, NUDT3, CADM1, G6PD, KCTD8, DNAJC17, MREG, PRR5-ARHGAP8, CCZ1B, RFPL2, RNF121, APOB, UQCC6, CITED2,
RARS1, PRMT9, PAQR4, CFAP418, BLOC1S5-TXNDC5, CERS4, MLANA, ASXL1, ATP5MJ, CLIC6, ADAT2, AP3S2, ABCG2, DSP, RPS3, OSTM1, PPP4R1, CEPT1, PRLHR, DDX25, PDE12, RNF24, HAUS7, MIR4322, MIR4763,
RAB5IF, LOC100132111, HIP1, FBXO5, FBXO21, TENT5B, KPNA5, C10orf53, DTD1, GPR62, SDCCAG8, CDH8, DOCK4, PRSS23, ACSF2, FAM174B, KRT8, PRRT3, ALG13, ADH5, MIR126, RIPK2, MYCL, PISD, SNHG29,
FBRSL1, LOC728752, RCBTB1, AK1, C9orf85, SETDB2, HSD17B1, UTP4, RAB11A, CYP39A1, COPS7A, REXO1, ADSL, MED15, NUP107, HMBS, PTPRO, CORO1C, PPP2R1B, EVX2, MATN1, PLAG1, ELP6, RPIA, PKN2,
MIR3918, LOC643339, QTRT1, LTBP3, PRR35, GRID2, ERGIC2, DEPP1, COL27A1, GEN1, PIAS4, MT2A, IKZF3, MAPK15, NKX2-4, C1GALT1C1, EPM2A, LPP, CREM, RPS6KA4, ESPN, MIR4726, HIGD2A, RTN3, C12orf43,
FAAP100, AGK, NCOA4, NOA1, PNRC2, SKI, AQP3, PRKAG2, MRPS28, DERA, PERP, LZIC, ACTR5, GAS1, LRRC8A, ATR, PTGIS, B3GAT2, LURAP1L, SAXO2, C14orf119, ARMCX6, CETN4P, NIPAL4, GRPEL2,
PRMT1, ADAT1, KAT2A, MTX3, HTRA4, EXT1, RNF19B, COG1, KLHL28, ARHGDIA, DNTTIP1, DCAF12, RAET1G, FAM86C2P, KIF26B, IL13, ABHD4, FUCA2, AIFM2, INTS4P2, HBS1L, DHCR7, POLR2L, GRM7, LAMP5,
ARC, KLHL21, RHOD, BTBD1, ERVMER34-1, CCDC82, JOSD1, GABRQ, ARSA, PARP6, ATP10D, PTPMT1, HCG11, NUDCD1, NUP214, PNPLA7, NIPAL2, EFNA2, GRIA4, ARPC5L, H2BC21, CDC42, SIL1, GLT1D1, RPRD2,
NKX2-5, GLYR1, DUSP1, CHMP1A, FAM135A, PUM1, NDUFAF2, BET1L, CERS1, ABCD3, DYRK2, PTP4A1, BSN-DT, KIAA1549, METTL3, BIRC2, NXNL2, NDUFA1, NDN, MTMR14, CRYBA2, SHC3, MISP, AIG1, C1orf53,
KTN1-AS1, ACADS, NSMF, OTX1, SFMBT2, MACF1, PFKFB4, HES1, SAMD4B, PCDHB3, ITGB3BP, CASP7, GFPT1, RNF169, MAFG, ABRAXAS1, KLHL42, CYP11A1, ANKRD10, RPS16, ARHGEF12, SLF2, HOXD11, LDLRAD3, RPAP2,
OSBPL2, LGALS1, RNF217-AS1, CASP8, GABARAPL2, ATP11B, AQP5, EPHB4, MYL12A, NR2E1, RPL23A, SH3GLB2, HS3ST1, MIR193B, BRWD1-AS1, CDKAL1, LOC100507600, JAM3, MVK, OSGIN1, MINDY2, QTGAL, DOCK3, B4GALT3, GMPR,
MIR3663, WDCP, RNF167, RABGAP1L, CAMSAP2, GALNT4, GASK1A, MRPL24, LOC100129620, PABPC4L, SEPTIN9, HDGFL2, EPOP, PDCD2L, JMJD7, FMNL3, BLOC1S3, GABRA4, DCAKD, AEN, MIAT, PRKDC, MARCHF2, MSLNL, JAGN1,
MMP25, GPN2, ABHD12, SALL3, HELQ, MKS1, NFKBIE, STUM, C1QB, ELL2, ITGAV, AR, RDH10, NDUFA7, NKAIN1, CHAF1B, CD37, ATG5, ASB16-AS1, DNASE1L1, NPLOC4, EEIG2, KLF3, CARF, ADAM17,
LOC100506023, PAGR1, H4C9, LINS1, INTS2, ARID5A, PSMC3IP, MAPK6, RASSF7, OXTR, ACADSB, BTBD7, NTRK1, BECN1, CSTF2T, CKS1B, MIR661, CXXC1, NACC2, CABLES2, MAML2, RPL31, MRPS24, FADS2, MED10,
RNH1, PDHB, CNOT2, DYNLL2, PDLIM7, METTL16, RPL5, PPP1R3E, RBMXL3, MAP3K12, BCDIN3D, C18orf54, KLC3, CCT6A, DDB1, BNC1, ERBB2, H3C11, ERICH6, OPRL1, ATP8A1, CPNE5, LOC653712, KCNA1, PPP5C,
MAPRE2, COX7A2L, PET117, CALCA, MPHOSPH10, MCPH1, LINC00485, NCAPG, CCNK, POT1, NODAL, KLHL35, KLHL13, KDM4D, AGA, DYRK1B, MEX3C, MYH9, MGAT4A, GADD45A, PIP5K1C, ERMARD, LDB1, NENF, ELOVL1,
KIF7, MED11, MIR19B2, NNAT, CHST12, HSPBP1, PAWR, EEF1E1-BLOC1S5, RELA, MAGIX, BSN, RPL38, ICOSLG, OCSTAMP, ABCA11P, PEX11A, COPS3, OPN1SW, H3P6, NTPCR, GOLM2, MYB, CPLANE2, ABCC4, PBLD,
CYC1, ANKRD13C-DT, MARCHF7, ITPR1, IRF4, LINC00173, SENP2, C11orf65, RHOT1, MOXD1, ADRA2C, FAM86DP, FANCI, EDN1, ARRB2, LOC389705, ACSL3, KTI12, FAM199X, FAM47E, NEIL1, FEM1A, MIR19A, CCDC78, LOC729506,
NISCH, BICD2, H2BC9, ALK, CRYBG1, ARHGAP44, HAS2-AS1, KMT2A, MIR143, CHERP, HBA1, NR2F6, GJD2, PRICKLE3, NPHP3, PMS2P4, FLT3, FAM3B, GOLGB1, CNTNAP2, NFATC2IP, DPY19L4, ARMC1, RNF126, PRKAB1,
ACOT9, RND3, NOL12, PTS, DLX3, FLJ30679, LOC728730, ARHGEF16, PDK2, KDELR3, ACER3, METTL17, RPL10A, SCN1B, MIR372, LMBR1, MIR429, ITPKC, BLCAP, CEP83, KNOP1, FBXO33, PAXBP1, ERCC6L2, MED13L,
PIGL, PLIN3, PXYLP1, DDX59, ME1, DUSP8, PALM, GAGE4, PARP9, EZH1, PRDM7, ODF4, NUDT21, NRIP1, MIR196B, RAB3IP, RBM6, MIR301B, NUDT14, LAPTM4B, IFT74, FZD10, BCS1L, ACAD10, POLR2J4,
PANX2, BROX, MAK16, IFITM5, ROM1, MFGE8, DKK2, GPATCH2L, LOC284648, CRNDE, JAK1, JHY, CATIP, PRMT5, CEP170, MTPAP, RBM19, FZD6, FOXO4, CYB561A3, HEG1, CCNB1, HDAC11, DPYS, FARP1,
NUP62CL, RAB39A, APBB2, NLK, DEK, NELFB, EGFLAM, MAP2K2, NRN1L, SGCD, DPH2, MIR4750, ARHGEF19, GPR63, B4GALNT4, GPCPD1, DNAJC7, SERPINE2, FBP1, DNAJC16, H1-7, PEAK1, PI4KB, SFXN1, FAM184B,
LDLRAP1, REV1, HEMK2, NDUFAF3, VCF2, KIF1A, CDKL1, GMNN, ANKRD39, PEAK3, FMR1, SFRP1, IARS2, BMPR1B, HFM1, GPR27, CNPPD1, TOGARAM1, COPA, DNM1L, MIR4515, FXYD7, SAMD11, MIR3656, EFCAB14,
RBBP9, FAAP20, FBXO43, ERV3-1, METTL13, LOC100192426, PARP8, OTOP2, DIPK2A, CENPH, SERPINB1, NMNAT3, LRCH3, RAB8B, EGLN2, GREB1L, MAML1, DUT, ARRB1, PARD6B, POFUT1, CMTM8, ABITRAM, PRUNE2, ECI1,
KRCC1, NEUROG1, ABCA15P, NEUROG3, ELAPOR1, FNDC4, EIF2B4, REV3L, GLRA1, PRPF19, RFWD3, MTG1, ELAVL3, LOC653653, PTCHD1, LINC00265, MINDY3, LOC100288069, PRH1-PRR4, EXOSC5, DECR2, LMX1B, RBM12B-AS1, RASA4, RPL27A,
LHX3, DENND6B, MIR141, PNPLA2, FAH, CNTD1, EGR1, BMP8A, MIR4687, PAFAH1B3, OVOL1, GKAP1, ATF7IP, SESN2, NDUFAF6, EXOC3L2, SERINC1, ISY1-RAB43, NAA35, NR1H3, SHISA3, PLEC, REX1BD, GAREM1, TMEM268,
EPC2, LYPD1, CCDC171, SEPT5-GP1BB, DUSP4, SACK1C, RBP4, FAM149B1, PTPRU, PLXNB1, EBNA1BP2, FYN, SGO1, MED8, ANKRD11, MIR4647, IL20RA, CHCHD3, FAHD1, LINC00526, SEMA4B, MINDY4, LINC00163, PPP1R13L, AGTRAP,
NACA, PSMB3, DNMT1, BRD7, ERN1, MYBBP1A, EID3, NOTUM, GLIPR1L2, ARFGEF3, PPHLN1, CCP110, PDCD5, B3GALT5-AS1, LBH, KIAA1143, ARAF, PPFIA3, KHDRBS1, RFT1, AUP1, ALKBH1, RSPRY1, GLRX5, LRRTM1,
SF3B1, EXTL2, FRG1, FAM193B, LIMK1, GOLGA7B, COX6A2, PHOSPHO2, PPP1R14B, CENPC, GLB1L2, FUCA1, MAN2A2, LOC257396, SERPINF1, ADGRL1, NPFFR1, PDHX, EPG5, IL10RA, FGF9, BET1, POLR1A, DLEU2, CAMK1,
NRK, KIF19, MTMR12, POMC, GPATCH11, HOXB8, MIR22HG, MRPL45P2, CLDN3, MINDY1, DNAI2, MIR181A2HG, HTR7P1, LINC01588, RNASET2, KIFAP3, INHA, API5, EIF2B5, ICAM2, CDCA7, CSRNP1, MBNL1, GALNS, CFAP276,
NPL, RTN4RL1, HCCS, PPP2R1A, PINK1, CACHD1, LCK, LINGO1, LAMA4, SCRT2, MUM1, DDX46, NDUFAF1, CTNNAL1, RASL11A, CTDSP2, MRPS21, DGLUCY, DDX39B, NFRKB, DRC8, TESMIN, MFSD12, PCOTH, SGMS1,
NLRP14, B3GAT3, SKIDA1, GPATCH3, NUCLEOLIN, ELMOD2, FAM24B, IQSEC1, AFMID, GSAP, NCOA7, GTF3C2, FARSB, LZTS2, ERAS, HEATR5A, MARCHF9, EMID1, MORC2, AARS2, CCT3, DHTKD1, MIR770, ADIPOR2, MXI1,
POU4F3, ATF6, MGME1, CCDC51, GORAB, RPS6KC1, RNF125, LRP6, RAB6A, PSORS1C2, GLUL, C8orf74, KDM3B, NDUFA3, TSLIG3B, NGFR, OIP5, ANKRD20A4P, C2orf68, SERPINB8, RPL29, FAAP24, FBXL17, PRSS22, MIR4434,
DNAH11, MBTD1, ART5, C19orf25, FAM8A1, ABHD5, SGPL1, FERMT1, MSX2P1, CCDC172, NEMF, IL6, LCN12, EBF1, JAZF1, CCDC83, SEC14L1, FAM120A, ETV4, MEX3D, MIR2277, KDM3A, INTS13, MIR3939, GTSF1L,
CBS, FBXW5, SENP6, KIF21B, PIN1, CTDNEP1, FAM110C, CFAP210, PLEKHF2, LRRC59, PPP1R12C, ATE1, SAMD10, PDE3B, FLYWCH1, MT1DP, KCNQ1, ANKRD35, KNL1, CCNA1, MICOS10-NBL1, HPCAL1, ACVR2B, ATG14, ARL2BP,
DDX17, JPH1, AK3, PDXDC2P-NPIPB14P, PIR, GABBR2, CARS1, MMP23B, GPR107, DHRS13, ACRBP, HTATSF1, OGFRL1, NBEAL2, MELK, LOC641746, MIR3935, COP1, AIFM1, RAD21, AZIN1, ATPAF1, HINT3, AKAP5, RER1,
CORO2B, AAMDC, BLVRA, MTNR1B, MEIOC, CLIC2, MRFAP1, ADCY10, SEL1L3, RSRC1, CDH7, CYRIA, PEX26, ENOX2, DNAJB5, MIR3188, CCDC85C, HOOK2, CAB39L, BCL11B, CHN1, C1QTNF1, ADCY9, GM2A, REXO2,
SERTAD4, AQR, FASN, RAB1A, LETM2, CHM, CHTOP, HSPB1, CMC1, EMD, NFE2L3, INKA1, GSDMD, MBIP, C8orf58, ENTREP3, DDOST, PLD5, RPS10-NUDT3, DVL1, CDK19, MPC1, PTPN6, LINC00469, DYNLRB2,
BPHL, CBFA2T2, NMUR1, CCDC159, ATP5PB, SELENOT, ERCC5, APBB1IP, IREB2, PLEKHH1, MIR449C, ADAM9, ADAMTS16, SFXN5, LOC143666, KITLG, PPP3R1, FBXO25, IKZF1, PCDH10, CDR2, CD83, CRAT, BTBD2, CLN3,
ESX1, SHMT1, ABI2, NGF, GLRX2, FOSL1, TSLIG3C, KLF12, H4C13, CELA3B, CDKL3, PRMT2IP, C6orf62, FAM114A2, ABHD2, PTH2, NGB, RFNG, GOLIM4, ARID4B, PPP1R8, PRPF40A, HM13, NAGK, RNF152,
NUDCD2, SIK1, IL1B, LGR4, RMRP, LOC100507217, NUDT22, RPS6KB1, ASRGL1, ATP1B1, EMC1, CACTIN, AP3M2, PRR29, COMMD3, ARHGEF26-AS1, RHOBTB3, PLAAT3, CBARP, ERLEC1, IGFBP2, GRIN3A, KIAA0513, REXO4, MUC2,
FOXD1, RADIL, GSK3A, CLEC16A, N4BP2L2, NAPA, CDHR2, GFOD1, PNPT1, LRRC61, MRPL13, CDKN2C, MFN1, NCKIPSD, RPUSD1, CALB2, CNIH1, RAP1GDS1, GTF2H2C, H2AC8, DLK2, MIR4479, GARS1, CCDC47, SCNN1A,
MED20, CUX2, CMC4, GABRB3, GPR158, NCAM1, ARID3B, SIMC1, PSMG2, TMEM94, LOC100270804, MARCKS, PCBP4, GNA12, CACNA1E, MIR3197, FBXW8, RNASEK, PSMB7, FNDC11, RILP, GRINA, DUSP28, MANEAL, REC8,
CAMTA1, MIMS1, CYP24A1, ANKRD45, COMMD3-BMI1, LHX6, PEG10, ALG8, ECEL1P2, GRHL1, CACNG6, BAG1, NOC3L, KCP, APH1B, PDS5A, ATG16L1, TLNRD1, GDF11, CCDC34, LCOR, BLTP2, ODC1, PHETA1, CNTFR,
GLRX3, MEX3B, RBM3, EPO, NLE1, MCRIP1, EIF5, IER3, LOC440700, CIT, PER2, LKAAEAR1, CFAP91, RNF144A, BIRC3, DTYMK, AHR, CCDC57, BPNT1, PLK5, CREB1, EPHA4, GLRX, GPRASP3, GGCT,
LNPK, ECPAS, PDXDC1, AJM1, DUSP19, FAM174A, DDHD1, HAP1, NAA20, AACS, IFT20, PFKFB2, EPHX4, MRPL35, CGRRF1, TENT5A, KCTD20, FOXP2, NID2, NUP62, SETD1B, ANKRD36B, PUS7, PSMD5, RPP40,
KLHL32, P2RX4, FUBP3, MDM2, SCARNA13, N4BP2, ARL9, RPGRIP1L, MEOX2, POM121L2, NDUFB11, DCXR, PMPCB, SEM1, IST1, SHE, PRSS30P, MSL2, RAB27A, MIR3912, ENPP4, PCDHGB6, PPIC, CCNP, LOC148413,
ENTPD5, FJX1, PAIP2B, COL11A1, NR4A2, PRDM10, LOC100287036, PIF1, ANKRD13D, CREB3L1, MIR4787, ATP5MC3, FTSJ1, RFXAP, INTS4, LOC155060, RHPN1-AS1, CD8A, SHLD2, PRKCD, GAB2, GYG1, CA3, CALR3, DKFZP434A062,
VXN, POGLUT2, HOXA1, NAT8B, MAP3K8, ATP6V1D, PDLIM1, JTB, GEMIN6, ADNP, RNLS, RMDN1, GGT7, FEM1C, HERPUD2, AKIP1, RPF2, GNAQ, MIR17, C6orf89, IFT22, EOMES, LHPP, LINC02913, MOCOS,
PCSK7, CRISPLD2, BDP1, RHBDD2, ATP5ME, FDXR, CSTF2, MIR1253, PRKRA, OLFM2, LACC1, COQ6, CALM3, MIR4634, GMEB1, ACBD3, GALNT11, CD7, DDHD2, PAAF1, ANXA11, GABRB2, NIT2, MYLK-AS1, ATP8A2,
HES2, HOXD8, MIR4784, MIR4761, FGFR1OP2, MCIDAS, MIR423, IRX5, ITGA9, HMGB1, GNB1L, RECK, SAMD15, NDRG1, ARAP2, LIAT1, RAB12, MTMR7, ADM, EGOT, ALKBH7, DAP3, CD22, HNRNPC, ARNT,
COX11, DTD2, FOXG1, RASGEF1C, MISO1, ATL3, DYSF, ABHD17C, SEPHS1, RELB, ATP6V0E2, FARP2, NPAT, LHFPL2, HOXC8, GTPBP10, DSCAML1, RASGRF2, CDS1, EID2, NUTF2, CRELD1, CDC25B, DOCK9, OAZ1,
C11orf86, CYP26A1, ALDH1L1, H4C6, METAP1, FSIP2, ATP5PD, IMMT, KIAA0825, BUB1, CIAO2A, PLOD2, LZTS3, APP, NEXMIF, FAM81A, SDHAP3, ANTXR2, PPME1, EDEM3, ACOT13, OCLN, MDN1, MARVELD1, CEP43,
LRIF1, KCNIP4, PSMG1, EXOC2, RAB3B, AGAP1, CNPY3, CPE, MIR1224, ANGPTL5, APLP1, CCDC69, H1-0, KDM5A, MRS2P2, CRYM, LOC440600, DAB1, HIF1A-AS2, PDE3A, LINC00466, EID1, MIR21, CD9, ENDOD1,
SGSM3, FAM241A, LEO1, MIR663A, CIB2, CORO7-PAM16, CCDC28B, SH3BP2, PWWP2B, KIFC2, CSF3, MICAL2, MANSC1, CDK10, C19orf73, LRRC28, NAB2, SGCZ, MPP1, CDC42BPB, ARHGEF25, MIR199B, MON1B, SEPTIN1, DENND5B,
GALM, PPP2R2A, WASHC4, LOC730102, CDCP2, MIR145, C15orf61, MACROH2A1, ACTL6B, CHRNB4, KBTBD7, NECAP1, SAMD8, PLEKHM1P1, OPRK1, NIPA2, PRIM2, RBM27, AP4B1, FBXO39, PIK3CA, CDHR1, NUP133, MERTK, POC1B,
MED27, RP9P, SCNM1, SETD1A, ARHGAP5, MOSMO, DECR1, RNPS1, RGS16, LOC648691, RNF213, FLNC, FGF8, GTF2A2, CREB3L4, CHKB, LARP7, CYP1B1, PRR18, REPS1, LOC100270746, BTK, CCDC175, GIT1, MKX,
CELSR3, LMO4, MIR200A, MRNIP, FAF1, CDK11A, PTOV1, COL4A4, MAPKBP1, FBXL8, EIF4E3, ATRNL1, MTIF3, KLHL23, HEATR5B, LOC100288181, GPR160, AATF, GABARAPL1, DYM, HS1BP3, NANP, ACBD4, PARN, LCA5,
FLJ42393, ATP7A, PLA2G6, DISP2, SCIN, GALC, HSD52, LTK, HSP90AA1, LOC100288748, NR4A3, AKT1S1, CPSF4, POGLUT3, PDGFRL, C19orf44, POLD1, CREBZF, ATP6V1E1, HMGCL, FAM222A, CLU, PDIA4, DBR1, KLHDC4,
FGF10, CREB3L2, DOT1L, DGAT2, DNM1P46, HEMK1, RMI2, MIR3150B, METRNL, POLR3GL, KNTC1, AGO3, RPS27A, MARCHF8, MIR4781, CETN3, LOC100506469, PLAUR, NRXN2, ERCC6L, ATP6AP2, HOXC4, NUSAP1, FLJ42351, CHCHD2,
MAP4K5, CFAP299, SERINC5, HEY1, BTN2A1, FLJ21408, PIWIL2, PDIA6, MIR503, DCTN5, NCAPD2, MAPK9, IL7, GAS2L1, RGS11, LOC731424, PA2G4, L3MBTL1, CHCHD10, LRRC52, BMP6, CLMN, KAAG1, FSTL4, MRPL55

Link: http://www.ncbi.nlm.nih.gov/gene/1876
